microRNA set: GO0004536 deoxyribonuclease activity
Species: Mus musculus
Database: miEAA, miRWalk GO mature

microRNAs (1):
- mmu-miR-324-3p
